# CDX2 (caudal type homeobox 2)

Organism: Homo sapiens
Source: ChEA3 tissue library, osteoblast
Content: genes co-expressed with the factor in samples of this tissue

Co-expressed genes (300):
CIR1P2, MAGEB6, UTF1, L1CAM, SP9, GPR179, PAX7, TNNI1, IRS4, OR10R3P, GATA5, MYF5, SHD, VGLL2, CYP4F32P, MAGEB2, RP11-408E5.4, LA16C-349E11.1, PPP1R26P3, RP1-66C13.4, TRIM51BP, AC006548.26, AC073464.11, AP000362.1, CASP1P1,
CH17-60O17.1, CH17-60O17.4, CTD-2272G21.1, CTD-2526L21.2, CTD-2587H24.4, CTD-2651B20.2, DUX4L10, DUX4L11, DUX4L14, DUX4L15, ENSAP3, FAM8A3P, FGFR1OP2P1, GAGE12C, GAGE12D, GKN3P, HBZ, HMGB1P29, IGHV3-42, IGHV3-79, IGLV3-29, IGLV7-46, KRTAP8-2P, MGAT2P1, MRPL50P1,
MTCO2P4, MYCLP2, NCOR1P3, OR8S21P, PPP1R2P5, RP11-1149M3.2, RP11-130N24.2, RP11-16F15.4, RP11-179A10.3, RP11-197B12.1, RP11-294C11.11, RP11-294C11.3, RP11-300I6.5, RP11-366M4.14, RP11-432M8.19, RP11-544M22.3, RP11-636N17.1, RP11-983G14.2, RP4-607J2.1, RPL7P3, RPP40P2, SSR1P2, TRBV12-2, TRIM43CP, UGT1A5,
UNCX, USP17L12, USP17L21, VDAC1P12, VN1R91P, MYOD1, RP6-24A23.6, MEPE, RP11-320N7.1, RP1-302G2.5, WT1, AC006022.4, AF238380.8, FAM166AP1, FGF4, FIGLA, IL6RP1, MS4A13, OR7E83P, RP11-230C9.1, RP5-1100H13.3, RP5-831C21.1, SPIC, TRIM49D1, YY1P1,
MYH7, TAC3, F13A1, CHRND, C6orf15, RAPSN, ELAVL2, MYMK, KCNH2, SMYD1, XAGE1A, ACTC1, ASB5, MYL1, BEND4, MSTN, NCAPGP2, MYL2, LBX1, BECN2, BPIFA1, NPY5R, GABRA3, POU4F1, NKX2-1,
ADGRA1, MYBPC1, MYOG, CDH15, ALPK3, WNT3A, HOXB8, NOP56P2, CAMKV, LHX6, PRAME, SOX8, HOXB6, PAGE2, FNDC5, AVPR2, KCNQ2, CHRNA1, OR2W3, NGFR, PRRT4, HOXB5, EPHA7, SFRP5, SOX21,
ACTA1, UTS2R, MNX1, TNNT2, DUSP9, KLHL41, NRAP, MYO18B, SGCA, MYL11, SBK2, NKX2-4, CAV3, DUSP13B, FOXD3, SAGE1, CT45A10, MMP9, RP11-775A1.2, AMH, RP11-723C11.2, KLK8, GZMB, FITM1, HOXB9,
HOXB3, PRR35, FLT4, CKM, DUX4L13, GH2, IGHVII-65-1, XIRP2, MB, TNFRSF13C, HS3ST5, CBFA2T3, NNAT, HMX1, MAPK15, NES, ARPP21, TNNC1, TCF15, MYBPH, GATA4, GALNT13, KLHL40, MAGEA2, JPH1,
IGFBPL1, MAGEA1, MYO3A, PAGE5, CHRNG, ARHGAP4, ELMOD1, DLL1, TRIM58, BHLHE23, CARD18, GRPEL2P3, IGHV7-81, IGLC3, OR2AT2P, OR7E163P, RP11-273P3.1, RP11-63E5.1, SCGB1C1, TRDV2, MYF6, HOOK1, OLIG2, GATM, ACTB,
PITX3, RBFOX1, TBX20, MUSK, NKX3-2, CHRNA4, AC079987.2, RP13-26D14.2, TRGV2, BMP7, MGAT5B, FAM163B, TP73, VASH2, FXYD6, PRF1, FGFR4, MAGEA4, LAD1, MEGF10, RASGRF1, EN2, RP11-551L14.8, VSIG2, LTK,
SFTA3, PRDM13, TNNT3, MPO, RP1-85D24.1, GBX1, ADGRG6, LRRC17, COX6A2, DOK7, LHX1, ILF3, CHRNB1, MATK, HAND1, TMEM229A, LIN28B, GABRQ, SMPX, QRFPR, NKAIN4, MYCL, NKX1-2, RP11-34E5.4, AHCYP3,
FRMPD1, GPC2, IGKV1OR-2, CTD-2318O12.1, TMEM235, OR2T8, KCNJ4, FOLR1, LYPD6, CA2, SKP2, CTBP2P2, NUP210P1, RP11-169D4.4, RPL23AP28, CRPP1, RP11-641A6.8, TRIM55, HBB, PRPH, WNK2, PDX1, ZBED10P, NWD2, HOXB4
